mesenchymal-epithelial cell signaling involved in lung development (GO:0060496)
Mus musculus, miEAA, GO Annotations indirect mature

microRNAs (7):
mmu-miR-17-5p, mmu-miR-185-5p, mmu-miR-1943-5p, mmu-miR-20a-5p, mmu-miR-31-5p, mmu-miR-3473a, mmu-miR-882
